cholesterol 25-hydroxylase activity
Danio rerio, Gene Ontology annotations

Catalysis of the reaction: AH2 + cholesterol + O2 = 25-hydroxycholesterol + A + H2O.

Identifier: GO:0001567
Parent terms: is a steroid hydroxylase activity; is a oxidoreductase activity, acting on paired donors, with incorporation or reduction of molecular oxygen
Aspect: molecular function
Evidence codes: IBA biological aspect of ancestor; IEA electronic annotation; ISS sequence or structural similarity

Genes annotated directly (1):
- ch25h (cholesterol 25-hydroxylase): enables, IEA; ISS; IBA
